Structure: liver (part 11 of 12)
Species: Mus musculus
Database: Alliance of Genome Resources curated wild-type expression
Identifier: EMAPA:16846
Parent terms: is a organ; part of liver and biliary system
Child terms with annotated genes: hepatic duct intrahepatic part (1); liver parenchyma (84); liver lobe (445); liver vasculature (43); biliary ductule (1)
Aspect: anatomical structure

Genes expressed here, continued:
- Slc50a1: (TS28, knock-in reporter) PMID:24194600
- Slc51b: (TS27, RT-PCR) PMID:22454430; (TS25, RT-PCR) PMID:22454430; 1 more
- Slc52a3 (solute carrier protein family 52, member 3): (TS28, RT-PCR) PMID:26976849
- Slc61a1: (TS28, RT-PCR) PMID:27272503
- Slc66a2: (TS23, RNA in situ) PMID:21267068
- Slc67a1: (TS28, northern) PMID:9499412; (TS22, northern) PMID:9499412
- Slc6a11: (TS28, RT-PCR)
- Slc6a12: (TS28, RT-PCR); (TS28, RT-PCR) PMID:34702858
- Slc6a13: (TS22, RNA in situ) PMID:14681479; (TS28, RT-PCR)
- Slc6a4: (TS22, RNA in situ) PMID:14681479
- Slc6a5: (TS23, RNA in situ) PMID:21267068
- Slc6a9: (TS23, RNA in situ) PMID:7891186; (TS28, RNase protection) PMID:7891186; 3 more
- Slc72a1: (TS28, northern) PMID:9299464
- Slc75a1: (TS28, knock-in reporter) PMID:24194600
- Slc7a1: (TS21, RNA in situ) PMID:9334265
- Slc7a13: (TS28, knock-in reporter) PMID:24194600
- Slc7a14: (TS28, RT-PCR) PMID:24670872
- Slc7a2: (TS28, knock-in reporter) PMID:24194600; (TS28, RT-PCR) PMID:9334265
- Slc7a3: (TS28, RT-PCR) PMID:36528691
- Slc7a5: (TS27, RT-PCR) PMID:23696569; (TS26, RT-PCR) PMID:23696569
- Slc7a6os: (TS28, RT-PCR) PMID:15537664
- Slc7a8: (TS22, RNA in situ) PMID:14681479; (TS27, RT-PCR) PMID:23696569; 2 more
- Slc9a1: (TS26, western) PMID:12619893; (TS26, western) PMID:12063300; 3 more
- Slc9a3: (TS28, RT-PCR) PMID:23677982
- Slc9a6: (TS28, RT-PCR); (TS28, knock-in reporter)
- Slco1a1: (TS25, RT-PCR) PMID:22454430; (TS28, RT-PCR) PMID:22454430; 4 more
- Slco1a4: (TS25, RT-PCR) PMID:22454430; (TS28, RT-PCR) PMID:22454430; 1 more
- Slco1b2: (TS27, RT-PCR) PMID:23696569; (TS26, RT-PCR) PMID:23696569
- Slco5a1: (TS28, RT-PCR) PMID:19043588
- Slfn3: (TS22, RNA in situ) PMID:14681479
- Slit1: (TS24, RNA in situ) PMID:15226823
- Slit2 (slit guidance ligand 2): (TS22, RNA in situ) PMID:14681479
- Slitrk5: (TS28, northern) PMID:14550773
- Slitrk6: (TS28, northern) PMID:14550773
- Slk: (TS28, knock-in reporter) PMID:24868594; (TS28, northern) PMID:8346215; 4 more
- Slx9: (TS22, RNA in situ) PMID:12466854; (TS28, RT-PCR) PMID:12466854
- Smad1: (TS28, RT-PCR) PMID:9566949; (TS19, RT-PCR) PMID:18087045
- Smad2: (TS28, RT-PCR) PMID:9566949; (TS22, western) PMID:11438667; 2 more
- Smad3: (TS22, western) PMID:11438667; (TS17, immunohistochemistry) PMID:23041440
- Smad4: (TS19, western) PMID:19865483; (TS27, western) PMID:19865483; 8 more
- Smad5: (TS19, RT-PCR) PMID:18087045; (TS28, northern) PMID:9076683; 1 more
- Smad6: (TS17, RNA in situ) PMID:20059953
- Smagp: (TS28, RT-PCR) PMID:31202927
- Smap2: (TS28, RT-PCR) PMID:21574244
- Smarca2: (TS28, western) PMID:9843504; (TS28, RT-PCR) PMID:20571081; 1 more
- Smarca4: (TS22, RNA in situ) PMID:14681479; (TS28, northern) PMID:7904967; 6 more
- Smarca5: (TS22, RT-PCR) PMID:19865483; (TS19, RT-PCR) PMID:19865483; 3 more
- Smarcad1: (TS23, RNA in situ) PMID:1489724; (TS20, knock-in reporter) PMID:1489724; 5 more
- Smarcb1: (TS19, RNA in situ) PMID:20059953; (TS28, western) PMID:9843504
- Smarcc1: (TS28, western) PMID:9843504
- Smarcd2: (TS28, knock-in reporter) PMID:24194600
- Smarcd3: (TS28, RT-PCR) PMID:14701856
- Smc1a: (TS22, RNA in situ) PMID:14681479
- Smc2: (TS22, RNA in situ) PMID:14681479
- Smc4: (TS22, RNA in situ) PMID:14681479; (TS23, RNA in situ) PMID:21267068
- Smim11: (TS22, RNA in situ) PMID:14681479; (TS22, RNA in situ) PMID:12466854; 1 more
- Smim14: (TS23, RNA in situ) PMID:21267068
- Smim40: (TS28, RT-PCR) PMID:15112104
- Smim8 (small integral membrane protein 8): (TS28, knock-in reporter) PMID:24194600
- Smn1: (TS28, northern) PMID:9110173; (TS28, northern) PMID:9434164; 3 more
- Smpd1: (TS22, RNA in situ) PMID:14681479
- Smpd2: (TS22, RNA in situ) PMID:14681479
- Smpx: (TS22, RNA in situ) PMID:14681479
- Smu1 (smu-1 suppressor of mec-8 and unc-52 homolog (C. elegans)): (TS24, RNA in situ) PMID:15226823
- Smug1 (single-strand selective monofunctional uracil DNA glycosylase): (TS28, northern) PMID:22447450
- Smyd1: (TS28, RT-PCR) PMID:20305823
- Smyd2: (TS28, RT-PCR) PMID:20305823; (TS28, northern) PMID:16805913
- Smyd3: (TS28, northern) PMID:16805913
- Smyd5: (TS28, RT-PCR) PMID:20305823
- Snai1: (TS23, western) PMID:21690373; (TS27, western) PMID:21690373; 9 more
- Snai2: (TS17, RT-PCR) PMID:19998061; (TS28, knock-in reporter) PMID:24194600; 2 more
- Snap25: (TS27, western) PMID:37113766
- Snap47 (synaptosomal-associated protein, 47): (TS28, western) PMID:16621800; (TS28, northern) PMID:16621800
- Snapin: (TS28, knock-in reporter) PMID:24194600
- Snca: (TS22, RNA in situ) PMID:9601701; (TS25, RNA in situ) PMID:9601701; 1 more
- Sncg: (TS28, RT-PCR) PMID:18424589
- Sned1: (TS28, northern) PMID:15162516
- Snhg1 (small nucleolar RNA host gene 1): (TS24, RNA in situ) PMID:15226823
- Snhg11: (TS24, RNA in situ) PMID:15226823
- Snhg5: (TS20, RT-PCR) PMID:24939938; (TS20, RNA in situ) PMID:24939938; 2 more
- Snhg8: (TS22, RNA in situ) PMID:14681479
- Snip1: (TS28, immunohistochemistry) PMID:11567019
- Snrk: (TS28, RT-PCR) PMID:12234663
- Snrnp40: (TS23, RNA in situ) PMID:21267068
- Snrnp70: (TS23, RT-PCR) PMID:21283520; (TS28, RT-PCR) PMID:21283520
- Snrpa1: (TS28, northern) PMID:12036604
- Snrpb: (TS19, RNA in situ) PMID:20059953
- Snw1: (TS22, RNA in situ) PMID:14681479
- Snx15: (TS28, RT-PCR) PMID:26115702; (TS28, western) PMID:26115702
- Snx22: (TS23, RNA in situ) PMID:21267068
- Snx3: (TS20, RNA in situ) PMID:23416069; (TS28, knock-in reporter) PMID:24194600; 1 more
- Sobp: (TS28, RT-PCR) PMID:18579736
- Socs1: (TS20, RNA in situ) PMID:10490101; (TS28, knock-in reporter) PMID:24194600; 1 more
- Socs2: (TS28, northern) PMID:10867663
- Socs3 (suppressor of cytokine signaling 3): (TS20, RNA in situ) PMID:10490101; (TS28, northern) PMID:10867663; 2 more
- Socs7: (TS28, northern) PMID:15494444
- Sod1: (TS23, northern) PMID:8165054; (TS26, immunohistochemistry) PMID:18716442; 28 more
- Sod2: (TS25, RNA in situ) PMID:21710439; (TS23, immunohistochemistry) PMID:21710439; 13 more
- Sod3: (TS23, RNA in situ) PMID:21156216; (TS26, RNA in situ) PMID:21156216; 5 more
- Sohlh2: (TS28, RT-PCR) PMID:22805237; (TS28, RT-PCR) PMID:19014927
- Son: (TS22, RNA in situ) PMID:14681479; (TS22, RNA in situ) PMID:12466854; 2 more
- Sorbs1: (TS23, RNA in situ) PMID:21267068
- Sorcs1: (TS26, RNA in situ) PMID:18315530
- Sord: (TS22, RNA in situ) PMID:14681479
- Sorl1: (TS24, RNA in situ) PMID:9510025
- Sos1: (TS28, northern) PMID:1631150
- Sos2: (TS28, northern) PMID:1631150
- Sostdc1: (TS28, RT-PCR) PMID:12617826
- Sox1: (TS28, RT-PCR)
- Sox10: (TS20, RNA in situ) PMID:41155247
- Sox12: (TS27, northern) PMID:18403418
- Sox14 (SRY (sex determining region Y)-box 14): (TS28, RT-PCR)
- Sox18: (TS28, knock-in reporter) PMID:24194600
- Sox2: (TS28, RT-PCR) PMID:19767420
- Sox2ot: (TS28, RT-PCR) PMID:19767420
- Sox30: (TS21, RT-PCR) PMID:10359848
- Sox4: (TS28, RT-PCR)
- Sox4os: (TS21, RNA in situ) PMID:26802803; (TS23, RNA in situ) PMID:26802803; 2 more
- Sox5: (TS27, northern) PMID:9755172; (TS22, RNA in situ) PMID:14681479; 1 more
- Sox6: (TS23, RNA in situ) PMID:16627753; (TS20, RNA in situ) PMID:9755172; 11 more
- Sox8: (TS19, knock-in reporter) PMID:11564878; (TS21, RT-PCR) PMID:10684944; 1 more
- Sox9: (TS20, RT-PCR) PMID:30884041; (TS28, immunohistochemistry) PMID:21216305; 4 more
- Sp1: (TS28, western) PMID:18669658; (TS27, western) PMID:18669658; 1 more
- Sp4: (TS21, RNA in situ) PMID:8660867; (TS22, RNA in situ) PMID:8660867; 2 more
- Sp5: (TS28, knock-in reporter) PMID:24194600
- Spa17: (TS28, western) PMID:11415432
- Spag5: (TS22, RNA in situ) PMID:23351521; (TS22, RNA in situ) PMID:14681479; 2 more
- Sparc: (TS22, northern) PMID:3339096; (TS26, northern) PMID:3339096; 1 more
- Spast: (TS22, RNA in situ) PMID:14681479
- Spata13: (TS28, northern) PMID:12799088
- Spata2: (TS28, RT-PCR) PMID:36640323
- Spata24: (TS28, northern) PMID:19515240; (TS27, western) PMID:19515240
- Spata6: (TS28, RT-PCR) PMID:12652657
- Spatc1l: (TS22, RNA in situ) PMID:12466854
- Spcs1: (TS22, RNA in situ) PMID:14681479
- Spcs2: (TS22, RNA in situ) PMID:14681479
- Spcs3 (signal peptidase complex subunit 3 homolog (S. cerevisiae)): (TS22, RNA in situ) PMID:14681479
- Specc1: (TS23, RNA in situ) PMID:21267068
- Spg7 (SPG7, paraplegin matrix AAA peptidase subunit): (TS26, western) PMID:28188211
- Sphk1: (TS28, northern) PMID:10751414
- Sphk2 (sphingosine kinase 2): (TS28, northern) PMID:10751414
- Spi1 (Spi-1 proto-oncogene): (TS28, RT-PCR) PMID:18800919; (TS22, RNA in situ) PMID:14681479; 12 more
- Spib: (TS26, northern) PMID:9611252
- Spic: (TS22, RNA in situ) PMID:14681479
- Spin1: (TS28, knock-in reporter) PMID:24194600
- Spink1: (TS25, RT-PCR) PMID:22260730; (TS28, RT-PCR) PMID:22260730; 2 more
- Spink8: (TS22, RT-PCR) PMID:19164599; (TS28, RT-PCR) PMID:19164599; 1 more
- Spint1 (serine protease inhibitor, Kunitz type 1): (TS28, RT-PCR) PMID:20152175; (TS23, RT-PCR) PMID:12874218
- Spint2: (TS28, RT-PCR) PMID:20152175
- Spire1: (TS22, RNA in situ) PMID:15053972; (TS28, northern) PMID:20723621
- Spo11 (SPO11 initiator of meiotic double stranded breaks): (TS28, RT-PCR) PMID:10534401
- Spp1: (TS28, knock-in reporter) PMID:24194600
- Spred2 (sprouty-related EVH1 domain containing 2): (TS21, knock-in reporter) PMID:20882678; (TS19, knock-in reporter) PMID:20882678; 1 more
- Spry2: (TS28, northern) PMID:10074434
- Spry4: (TS28, knock-in reporter) PMID:29964027; (TS17, knock-in reporter) PMID:29964027
- Spta1 (spectrin alpha, erythrocytic 1): (TS21, RT-PCR) PMID:16728274; (TS21, RNase protection) PMID:16728274
- Sptb: (TS23, RNA in situ) PMID:21267068; (TS21, RNase protection) PMID:16728274; 1 more
- Sptbn1: (TS24, knock-in reporter) PMID:24064296; (TS19, northern) PMID:9551868; 1 more
- Sptbn4: (TS28, western) PMID:11294830
- Sptlc1: (TS22, RT-PCR) PMID:25602705
- Sptlc2: (TS22, RNA in situ) PMID:14681479; (TS22, RT-PCR) PMID:25602705
- Sqle: (TS28, RT-PCR)
- Sqstm1: (TS28, western) PMID:33222586; (TS28, western) PMID:26222436; 2 more
- Src: (TS28, western) PMID:21901128; (TS28, RT-PCR) PMID:21901128; 1 more
- Srd5a1: (TS28, RT-PCR) PMID:9630396
- Srd5a3: (TS28, knock-in reporter) PMID:24194600
- Srebf1: (TS28, RT-PCR) PMID:14662765; (TS22, RNA in situ) PMID:14681479
- Srebf2: (TS28, RT-PCR) PMID:14662765
- Srf: (TS24, immunohistochemistry) PMID:19205030; (TS19, immunohistochemistry) PMID:19205030; 14 more
- Srgap1 (SLIT-ROBO Rho GTPase activating protein 1): (TS28, northern) PMID:11672528
- Srgap2: (TS28, northern) PMID:11672528
- Srgap3: (TS22, RNA in situ) PMID:14681479
- Srgn: (TS21, immunohistochemistry) PMID:11369593; (TS19, RNA in situ) PMID:11369593; 2 more
- Srm: (TS22, RNA in situ) PMID:14681479
- Srms: (TS28, RT-PCR)
- Srp9: (TS28, knock-in reporter) PMID:24194600
- Srpk1: (TS22, RNA in situ) PMID:14681479
- Srrt: (TS28, RT-PCR) PMID:18086880; (TS28, northern) PMID:18086880
- Srsf1: (TS28, immunohistochemistry) PMID:22718948
- Srsf4: (TS19, western) PMID:19865483; (TS22, western) PMID:19865483; 2 more
- Ssb (small RNA binding exonuclease protection factor La): (TS28, northern) PMID:16449655; (TS28, western) PMID:16449655
- Ssc5d: (TS28, RT-PCR) PMID:21217009
- Ssh1: (TS28, northern) PMID:14531860
- Ssh2: (TS28, northern) PMID:14531860
- Ssh3: (TS28, northern) PMID:14531860
- Sst (somatostatin): (TS28, knock-in reporter) PMID:24194600
- Sstr2: (TS28, RT-PCR)
- Ssu2 (ssu-2 homolog): (TS28, RT-PCR) PMID:27680507
- St14: (TS28, RT-PCR) PMID:20152175
- St3gal1: (TS28, northern) PMID:9184827; (TS27, northern) PMID:9184827; 2 more
- St3gal2: (TS27, northern) PMID:9184827; (TS22, northern) PMID:9184827
- St3gal3: (TS27, northern) PMID:9184827; (TS22, northern) PMID:9184827; 4 more
- St3gal4: (TS28, northern) PMID:9184827; (TS22, northern) PMID:9184827; 3 more
- St3gal5: (TS23, RNA in situ) PMID:11059835; (TS22, RNA in situ) PMID:14681479; 3 more
- St6gal1: (TS22, RNA in situ) PMID:14681479; (TS28, RT-PCR) PMID:10381338; 1 more
- St6galnac3: (TS28, RT-PCR) PMID:10207017
- St6galnac4: (TS22, RNA in situ) PMID:14681479; (TS28, RT-PCR) PMID:10381338; 2 more
- St7l (suppression of tumorigenicity 7-like): (TS28, RT-PCR) PMID:12060862
- St8sia2 (ST8 alpha-N-acetyl-neuraminide alpha-2,8-sialyltransferase 2): (TS16, RNA in situ) PMID:9499389
- St8sia4: (TS16, RNA in situ) PMID:9499389
- Stab2: (TS17, immunohistochemistry) PMID:17626278; (TS25, immunohistochemistry) PMID:17626278; 3 more
- Stag1: (TS25, immunohistochemistry) PMID:22415368; (TS22, RNA in situ) PMID:14681479
- Stag2: (TS25, immunohistochemistry) PMID:22415368
- Stard10: (TS28, knock-in reporter) PMID:24194600
- Stard5: (TS22, western) PMID:19865483; (TS23, western) PMID:19865483; 3 more
- Stard7: (TS24, RNA in situ) PMID:15226823
- Stat1: (TS28, RT-PCR); (TS28, northern) PMID:10867663
- Stat3: (TS28, RT-PCR); (TS28, northern) PMID:10867663
- Stat5a: (TS22, RNA in situ) PMID:14681479; (TS28, RT-PCR); 1 more
- Stat5b (signal transducer and activator of transcription 5B): (TS28, RT-PCR); (TS24, RT-PCR) PMID:37813816; 1 more
- Stau1: (TS28, RT-PCR) PMID:16009965
- Stc1: (TS28, northern) PMID:9794484; (TS28, northern) PMID:9027337
- Steap3: (TS17, western) PMID:40468068; (TS23, RNA in situ) PMID:16227996
- Stil: (TS22, RNA in situ) PMID:14681479
- Stim1: (TS21, RT-PCR) PMID:9680387
- Stim2: (TS28, knock-in reporter) PMID:24194600
- Sting1: (TS28, RT-PCR) PMID:23132945; (TS28, western) PMID:23132945; 3 more
- Stip1: (TS26, immunohistochemistry) PMID:19760599; (TS22, immunohistochemistry) PMID:19760599; 1 more
- Stk11: (TS23, RNA in situ) PMID:10381580
- Stk16: (TS21, RNA in situ) PMID:9817935; (TS28, northern) PMID:9817935; 3 more
- Stk17b (serine/threonine kinase 17b (apoptosis-inducing)): (TS28, RNA in situ) PMID:16517594
- Stk25: (TS22, RNA in situ) PMID:14681479
- Stk38 (serine/threonine kinase 38): (TS28, knock-in reporter) PMID:24194600
- Stk40: (TS26, western) PMID:27899448; (TS21, western) PMID:31092598; 1 more
- Stra6: (TS28, northern) PMID:9203140
- Stra6l (STRA6-like): (TS28, knock-in reporter) PMID:24194600
- Stradb: (TS23, RNA in situ) PMID:21267068
- Strap: (TS17, RNA in situ) PMID:24146773; (TS17, RNA in situ) PMID:20059953; 1 more
- Strn3: (TS28, knock-in reporter) PMID:24194600
- Strn4: (TS28, knock-in reporter) PMID:24194600
- Sts: (TS24, RNA in situ) PMID:9348204; (TS22, RNA in situ) PMID:9348204; 1 more
- Stx16: (TS28, knock-in reporter) PMID:24194600
- Stx19 (syntaxin 19): (TS28, western) PMID:16420529
- Stx2 (syntaxin 2): (TS23, RNA in situ) PMID:21267068
- Stx3: (TS24, RNA in situ) PMID:15226823
- Sub1: (TS17, RNA in situ) PMID:20059953
- Sucla2: (TS25, RT-PCR) PMID:27215380; (TS20, knock-in reporter) PMID:24271779; 2 more
- Suclg1: (TS22, RNA in situ) PMID:17626619; (TS22, RNA in situ) PMID:14681479; 1 more
- Suclg2 (succinate-Coenzyme A ligase, GDP-forming, beta subunit): (TS22, RNA in situ) PMID:14681479; (TS22, RNA in situ) PMID:17626619; 2 more
- Suco: (TS28, northern) PMID:20440000
- Sufu: (TS28, northern) PMID:10531011; (TS28, northern) PMID:10433824
- Sulf1: (TS28, RT-PCR) PMID:17593974
- Sulf2: (TS28, RT-PCR) PMID:17593974
- Sult1e1: (TS28, western) PMID:7750469; (TS28, RT-PCR) PMID:9348232
- Sult2a1: (TS28, RT-PCR) PMID:12639899
- Sult2a8: (TS27, western) PMID:28442498; (TS28, northern) PMID:28442498; 3 more
- Sult2b1: (TS28, RT-PCR) PMID:12639899
- Sumo1: (TS28, knock-in reporter) PMID:24194600
- Sumo3: (TS28, RT-PCR) PMID:12466854
- Sun2: (TS28, knock-in reporter) PMID:24194600
- Suox: (TS22, RNA in situ) PMID:14681479
- Supt16: (TS24, RNA in situ) PMID:15226823; (TS22, RNA in situ) PMID:14681479
- Supt4a: (TS28, northern) PMID:8786137; (TS28, RT-PCR) PMID:9776760
- Supt4b: (TS28, RT-PCR) PMID:9776760
- Supt6: (TS28, northern) PMID:8786132
- Supv3l1: (TS21, knock-in reporter) PMID:19937380; (TS28, western) PMID:19937380; 1 more
- Suv39h1: (TS27, western) PMID:28178526; (TS25, western) PMID:28178526; 3 more
- Suv39h2 (suppressor of variegation 3-9 2): (TS28, northern) PMID:11094092
- Suz12: (TS17, knock-in reporter) PMID:19535498; (TS28, western) PMID:41168462; 3 more
- Sycp3 (synaptonemal complex protein 3): (TS22, RT-PCR) PMID:16850184
- Syk: (TS26, western) PMID:7477352; (TS19, RNA in situ) PMID:17203242; 2 more
- Syn3: (TS28, knock-in reporter) PMID:24194600
- Syncrip: (TS25, western) PMID:22357624; (TS22, RNA in situ) PMID:14681479; 1 more
- Syne1: (TS22, RNA in situ) PMID:14681479; (TS28, RT-PCR) PMID:22826121; 1 more
- Syne2: (TS28, RT-PCR) PMID:22826121
- Syne3: (TS28, RT-PCR) PMID:22826121
- Syne4: (TS28, RT-PCR) PMID:22826121
- Syngr1: (TS28, northern) PMID:9760194
- Syngr2: (TS28, northern) PMID:9760194
- Synj1: (TS22, RNA in situ) PMID:14681479; (TS28, RT-PCR) PMID:12466854
- Synj2: (TS28, RT-PCR) PMID:9442075
- Syt10: (TS22, RNA in situ) PMID:14681479
- Syt11: (TS22, RNA in situ) PMID:14681479
- Syt13: (TS22, RNA in situ) PMID:14681479
- Syt15 (synaptotagmin XV): (TS28, RT-PCR) PMID:12788067
- Syt9: (TS28, RT-PCR) PMID:17431699; (TS21, RT-PCR) PMID:17431699
- Sytl1: (TS28, RT-PCR) PMID:11243866
- Sytl2: (TS28, RT-PCR) PMID:11243866; (TS28, RT-PCR) PMID:11327731
- Sytl3: (TS28, RT-PCR) PMID:11243866; (TS28, RT-PCR) PMID:11327731
- T (brachyury, T-box transcription factor T): (TS17, RT-PCR) PMID:19998061; (TS19, RT-PCR) PMID:19998061; 1 more
- Tab2: (TS28, northern) PMID:12556483; (TS28, northern) PMID:12433684; 6 more
- Tab3: (TS21, RT-PCR) PMID:17431699; (TS28, RT-PCR) PMID:17431699
- Tac2: (TS28, RT-PCR)
- Tac4: (TS28, RT-PCR) PMID:12383518
- Tacc1: (TS22, immunohistochemistry) PMID:16496324; (TS24, immunohistochemistry) PMID:16496324; 2 more
- Tacc2: (TS25, northern) PMID:11847113; (TS24, RNA in situ) PMID:15226823; 1 more
- Tacc3: (TS23, RNA in situ) PMID:11025203; (TS25, northern) PMID:11847113; 2 more
- Taco1: (TS23, RNA in situ) PMID:21267068
- Tada1: (TS28, knock-in reporter) PMID:24194600
- Taf1: (TS28, RT-PCR) PMID:22842574
- Taf10: (TS19, RNA in situ) PMID:20059953; (TS17, RNA in situ) PMID:20059953; 1 more
- Taf15 (TATA-box binding protein associated factor 15): (TS28, western) PMID:11422378
- Taf1d: (TS22, RNA in situ) PMID:14681479
- Tagln: (TS23, immunohistochemistry) PMID:17183527; (TS23, RT-PCR) PMID:17183527; 1 more
- Tagln2: (TS22, RNA in situ) PMID:12049783
- Tal1: (TS19, RT-PCR) PMID:22401818; (TS19, RT-PCR) PMID:9811459; 16 more
- Taldo1: (TS25, RT-PCR) PMID:27215380; (TS22, RNA in situ) PMID:14681479
- Tango2: (TS21, RNA in situ) PMID:8268909; (TS28, RT-PCR) PMID:14614146
- Tank: (TS28, RT-PCR)
- Tapbp: (TS28, RT-PCR) PMID:15112104
- Tapt1: (TS28, RT-PCR) PMID:17151244
- Tarbp2: (TS21, knock-in reporter) PMID:29467169; (TS21, RT-PCR) PMID:29467169
- Tardbp: (TS28, RT-PCR) PMID:20040602; (TS28, RT-PCR) PMID:20014337; 3 more
- Tars1: (TS22, RNA in situ) PMID:14681479
- Tars3: (TS22, RNA in situ) PMID:14681479
- Tas2r108: (TS28, RT-PCR) PMID:24367558
- Tas2r138: (TS28, RT-PCR) PMID:24367558
- Tat: (TS20, northern) PMID:12147685; (TS22, northern) PMID:12147685; 18 more
- Tbata: (TS22, RT-PCR) PMID:11196687
- Tbc1d15: (TS28, northern) PMID:10714688
- Tbc1d24: (TS23, RNA in situ) PMID:21267068; (TS22, RNA in situ) PMID:26668325; 1 more
- Tbc1d4: (TS28, northern) PMID:11829485
- Tbcb: (TS28, northern) PMID:17217416
- Tbccd1: (TS23, RNA in situ) PMID:21267068
- Tbce: (TS23, RNA in situ) PMID:21267068
- Tbk1: (TS22, RNA in situ) PMID:14681479
- Tbp: (TS24, RT-PCR) PMID:12874218; (TS28, RT-PCR) PMID:19200403; 5 more
- Tbpl1: (TS28, RT-PCR) PMID:16412700
- Tbrg1: (TS28, northern) PMID:7654366
- Tbx1 (T-box 1): (TS28, RT-PCR) PMID:14614146; (TS28, northern) PMID:11412027
- Tbx10: (TS28, northern) PMID:9545502
- Tbx2: (TS24, RNA in situ) PMID:15226823
- Tbx20: (TS17, RNA in situ) PMID:20059953; (TS19, RNA in situ) PMID:11118890; 1 more
- Tbx3 (T-box 3): (TS28, northern) PMID:7920656
- Tbx3os1: (TS28, RT-PCR) PMID:29716997
- Tbxa2r: (TS28, RT-PCR)
- Tbxas1: (TS22, RNA in situ) PMID:14681479
- Tcea1: (TS28, RT-PCR) PMID:23169579; (TS28, northern) PMID:9685180
- Tcea3: (TS28, northern) PMID:9685180; (TS28, RT-PCR) PMID:23169579
- Tceal8: (TS21, RNA in situ) PMID:33100228
- Tceal9: (TS21, RNA in situ) PMID:33100228
- Tcerg1: (TS28, northern) PMID:11003711
- Tcf12: (TS28, northern) PMID:8001124; (TS28, RT-PCR) PMID:8861960
- Tcf19: (TS28, RT-PCR) PMID:23860123
- Tcf20: (TS28, northern) PMID:10849425
- Tcf21: (TS28, northern) PMID:9545521; (TS28, northern) PMID:9545526; 1 more
- Tcf25: (TS21, northern) PMID:12107429; (TS28, northern) PMID:12107429; 3 more
- Tcf3: (TS23, RT-PCR) PMID:8001125; (TS28, northern) PMID:8001124
- Tcf4: (TS28, northern) PMID:8001124; (TS23, RT-PCR) PMID:27100146; 1 more
- Tcf7: (TS23, RNA in situ) PMID:21267068; (TS20, RT-PCR) PMID:12433684; 3 more
- Tcf7l1: (TS28, RT-PCR) PMID:22573616; (TS22, RNA in situ) PMID:14681479; 1 more
- Tcf7l2: (TS28, northern) PMID:9880534; (TS28, RT-PCR) PMID:11845287; 6 more
- Tcirg1 (T cell, immune regulator 1, ATPase, H+ transporting, lysosomal V0 protein A3): (TS28, RT-PCR) PMID:10702241; (TS28, RT-PCR) PMID:11393791; 3 more
- Tcl1: (TS22, RT-PCR) PMID:9285687; (TS23, RT-PCR) PMID:9285687; 1 more
- Tcn2: (TS20, western) PMID:26166573
- Tcof1: (TS28, northern) PMID:9299440
- Tcrd: (TS22, RT-PCR) PMID:7614980; (TS22, northern) PMID:7614980
- Tdg: (TS22, RNA in situ) PMID:9794235; (TS26, RNA in situ) PMID:9794235
- Tdo2 (tryptophan 2,3-dioxygenase): (TS27, northern) PMID:12147685; (TS28, knock-in reporter) PMID:24194600; 7 more
- Tdp2: (TS28, northern) PMID:10764746; (TS23, RNA in situ) PMID:10764746
- Tdrd12: (TS28, northern) PMID:12787504
- Tead1: (TS28, northern) PMID:9169843
- Tead2: (TS28, northern) PMID:11024178; (TS28, northern) PMID:9169843; 1 more
- Tead3: (TS28, northern) PMID:9502435; (TS28, northern) PMID:8920920; 1 more
- Tead4: (TS23, RNA in situ) PMID:8702974; (TS28, northern) PMID:8920920
- Tec: (TS22, RNA in situ) PMID:9419413; (TS20, RNA in situ) PMID:9419413; 5 more
- Tecr: (TS22, RNA in situ) PMID:14681479
- Tek: (TS28, northern) PMID:1282811; (TS28, northern) PMID:8395828
- Telo2: (TS28, RT-PCR) PMID:18160036
- Tenm1: (TS22, RNA in situ) PMID:14681479
- Tent4a: (TS28, knock-in reporter) PMID:24194600
- Tent5a: (TS28, RT-PCR) PMID:26803617
- Terf1: (TS26, RT-PCR) PMID:28437249; (TS20, RT-PCR) PMID:28437249; 5 more
- Terf2: (TS27, immunohistochemistry) PMID:28437249; (TS20, RT-PCR) PMID:28437249; 12 more
- Terf2ip: (TS24, RT-PCR) PMID:28437249; (TS20, RT-PCR) PMID:28437249; 5 more
- Tert: (TS28, RT-PCR) PMID:9724727; (TS27, RNase protection) PMID:9582020; 2 more
- Tesmin: (TS22, RT-PCR) PMID:14648882; (TS28, RT-PCR) PMID:14648882
- Tet1: (TS28, RT-PCR) PMID:20639862; (TS28, RT-PCR) PMID:25582196
- Tet2: (TS28, RT-PCR) PMID:20639862
- Tet3: (TS28, RT-PCR) PMID:20639862
- Tex2: (TS28, knock-in reporter) PMID:24194600
- Tfam: (TS28, northern) PMID:9500544; (TS28, western) PMID:9500544
- Tfap2a: (TS28, western) PMID:29262337
- Tfap4: (TS28, western) PMID:16924111; (TS28, northern) PMID:16924111
- Tfb2m: (TS28, RT-PCR)
- Tfcp2 (transcription factor CP2): (TS28, western) PMID:8157699; (TS28, RT-PCR) PMID:8157699
- Tfdp1: (TS19, RNA in situ) PMID:9376316; (TS28, northern) PMID:9000141; 14 more
- Tfdp2: (TS28, northern) PMID:9000141; (TS23, RNA in situ) PMID:21267068; 1 more
- Tfe3: (TS28, RT-PCR) PMID:12652657
- Tfeb (transcription factor EB): (TS28, northern) PMID:9806910
- Tff2: (TS28, RT-PCR) PMID:12466854
- Tff3: (TS28, RT-PCR); (TS28, RT-PCR) PMID:12466854
- Tfpi: (TS28, northern) PMID:9974373; (TS28, RT-PCR) PMID:11154109
- Tfpi2: (TS28, northern) PMID:8945635
- Tfrc: (TS20, RT-PCR) PMID:26166573; (TS17, western) PMID:40468068; 2 more
- Tgds: (TS22, RNA in situ) PMID:14681479
- Tgfa: (TS28, RT-PCR)
- Tgfb1: (TS19, RNA in situ) PMID:1723948; (TS19, RNA in situ) PMID:2375595; 44 more
- Tgfb1i1: (TS22, RNA in situ) PMID:11437454; (TS24, RNA in situ) PMID:11437454; 1 more
- Tgfb2: (TS23, northern) PMID:8164195; (TS19, RNA in situ) PMID:2375595; 4 more
- Tgfb3: (TS20, RT-PCR) PMID:23041440; (TS19, RNA in situ) PMID:1723948; 6 more
- Tgfbr1: (TS28, RT-PCR); (TS28, RT-PCR) PMID:32531799; 9 more
- Tgfbr2: (TS22, RNA in situ) PMID:8119124; (TS21, immunohistochemistry) PMID:9879710; 8 more
- Tgfbrap1: (TS28, western) PMID:20961651; (TS28, northern) PMID:20961651
- Tgif1 (TGFB-induced factor homeobox 1): (TS28, northern) PMID:8901052; (TS27, RT-PCR) PMID:15749073; 2 more
- Tgif2 (TGFB-induced factor homeobox 2): (TS26, RT-PCR) PMID:15749073; (TS27, RT-PCR) PMID:15749073; 3 more
- Tgm2: (TS23, RNA in situ) PMID:21267068; (TS27, immunohistochemistry) PMID:23896968; 6 more
- Tgm3: (TS28, knock-in reporter) PMID:24194600; (TS25, RT-PCR) PMID:15740639; 2 more
- Tgs1: (TS28, RT-PCR) PMID:22982455; (TS24, immunohistochemistry) PMID:22982455
- Tgtp1 (T cell specific GTPase 1): (TS22, RNA in situ) PMID:14681479
- Tgtp2: (TS22, RNA in situ) PMID:14681479
- Tha1: (TS28, RT-PCR) PMID:15757516
- Thbd: (TS28, RT-PCR) PMID:11154109; (TS28, knock-in reporter) PMID:24194600
- Thbs1 (thrombospondin 1): (TS23, RNA in situ) PMID:21267068; (TS20, RNase protection) PMID:8400410; 15 more
- Thbs2: (TS24, northern) PMID:1371115; (TS28, northern) PMID:1371115; 2 more
- Thbs3: (TS26, RNA in situ) PMID:8288588; (TS22, RNA in situ) PMID:8288588; 1 more
- Thbs4 (thrombospondin 4): (TS28, RT-PCR)
- Thpo: (TS23, RT-PCR) PMID:20385801; (TS19, RT-PCR) PMID:17634189; 9 more
- Thra: (TS28, knock-in reporter) PMID:24194600; (TS22, RNA in situ) PMID:14681479
- Thrb (thyroid hormone receptor beta): (TS28, RT-PCR) PMID:9048636
- Thrsp: (TS26, RT-PCR) PMID:23696569; (TS28, northern) PMID:16410833; 1 more
- Thsd1: (TS28, RT-PCR) PMID:16455951; (TS28, knock-in reporter) PMID:24194600; 2 more
- Thsd4: (TS28, RT-PCR) PMID:19940141
- Tiam2: (TS28, northern) PMID:10364228
- Tie1: (TS27, RT-PCR) PMID:12554357; (TS28, northern) PMID:8395828; 6 more
- Tifa: (TS23, RNA in situ) PMID:21267068
- Tigar: (TS22, RT-PCR) PMID:24013501; (TS28, RT-PCR) PMID:24013501
- Timd2: (TS21, northern) PMID:17465005; (TS22, immunohistochemistry) PMID:17465005; 5 more
- Timd4: (TS18, RT-PCR) PMID:24316337; (TS20, RT-PCR) PMID:24316337
- Timeless: (TS28, northern) PMID:9856465; (TS28, northern) PMID:9891984; 4 more
- Timm10: (TS28, western) PMID:19111522
- Timm23: (TS28, western) PMID:19111522
- Timm44: (TS28, western) PMID:19111522
- Timm50: (TS23, RNA in situ) PMID:21267068
- Timp1: (TS28, northern) PMID:11052264; (TS28, northern) PMID:9013889; 4 more
- Timp2: (TS20, RNA in situ) PMID:9325265; (TS27, RT-PCR) PMID:11988080; 7 more
- Timp3: (TS27, RT-PCR) PMID:11988080; (TS21, RT-PCR) PMID:11988080; 5 more
- Timp4: (TS28, RT-PCR) PMID:11988080; (TS21, RT-PCR) PMID:11988080; 1 more
- Tinf2 (Terf1 (TRF1)-interacting nuclear factor 2): (TS16, RT-PCR) PMID:28437249; (TS20, RT-PCR) PMID:28437249; 5 more
- Tipin: (TS22, RNA in situ) PMID:12875843
- Tiprl: (TS28, knock-in reporter) PMID:24194600
- Tjp1: (TS25, immunohistochemistry) PMID:26926046; (TS26, immunohistochemistry) PMID:26926046; 2 more
- Tjp3: (TS28, western) PMID:18172007
- Tk1: (TS28, northern) PMID:9052931; (TS22, RNA in situ) PMID:14681479
- Tkt: (TS25, RT-PCR) PMID:27215380; (TS28, northern) PMID:8969223; 2 more
- Tlcd4: (TS28, RT-PCR) PMID:42087192; (TS28, western) PMID:42087192; 2 more
- Tldc2: (TS28, RT-PCR) PMID:26668325
- Tle1: (TS22, RNA in situ) PMID:14681479
- Tle2: (TS28, northern) PMID:11486032
- Tle3: (TS22, RNA in situ) PMID:14681479
- Tle4: (TS23, RNA in situ) PMID:21267068
- Tle5: (TS28, northern) PMID:7916324; (TS28, northern) PMID:8369224; 5 more
- Tle6: (TS28, northern) PMID:11486032
- Tlk2: (TS28, northern) PMID:10455159
- Tlnrd1: (TS28, northern) PMID:11247670
- Tlr2: (TS28, RT-PCR)
- Tlr7: (TS25, RT-PCR) PMID:23843519
- Tlr8: (TS25, RT-PCR) PMID:23843519
- Tm4sf4: (TS28, knock-in reporter) PMID:24194600; (TS23, RNA in situ) PMID:21750032
- Tm7sf2: (TS22, RNA in situ) PMID:14681479
- Tm7sf3: (TS22, RNA in situ) PMID:14681479; (TS23, RNA in situ) PMID:21267068
- Tm9sf1: (TS28, western) PMID:38719197
- Tm9sf2: (TS28, western) PMID:38719197; (TS28, northern) PMID:12433684; 2 more
- Tm9sf3: (TS28, western) PMID:38719197
- Tm9sf4: (TS28, western) PMID:38719197
- Tmcc2: (TS22, northern) PMID:20711497
- Tmco6: (TS28, knock-in reporter) PMID:24194600
- Tmed10: (TS28, knock-in reporter) PMID:24194600
- Tmeff1: (TS22, RNA in situ) PMID:14681479
- Tmeff2: (TS28, knock-in reporter) PMID:22828515
- Tmem106b: (TS28, knock-in reporter) PMID:24194600
- Tmem114: (TS28, RT-PCR) PMID:21276448
- Tmem116: (TS28, RT-PCR) PMID:34789718
- Tmem119: (TS28, northern) PMID:20025746
- Tmem129: (TS28, knock-in reporter) PMID:24194600
- Tmem131l: (TS22, RNA in situ) PMID:17953485; (TS22, RNA in situ) PMID:14681479
- Tmem14c: (TS23, RNA in situ) PMID:25157825; (TS28, RT-PCR) PMID:25157825; 1 more
- Tmem158: (TS28, RT-PCR) PMID:16964279
- Tmem176a: (TS23, RNA in situ) PMID:21267068
- Tmem176b: (TS22, RNA in situ) PMID:14681479; (TS28, northern) PMID:16814752
- Tmem184a: (TS21, RT-PCR) PMID:17616727; (TS28, RT-PCR) PMID:17616727
- Tmem184b: (TS28, knock-in reporter) PMID:24194600
- Tmem208: (TS28, RT-PCR) PMID:15537664
- Tmem222: (TS28, knock-in reporter) PMID:24194600
- Tmem235: (TS28, RT-PCR) PMID:21276448
- Tmem258: (TS28, RT-PCR) PMID:15967598
- Tmem26: (TS28, RT-PCR) PMID:21980401
- Tmem50b: (TS28, western) PMID:18541381; (TS28, RT-PCR) PMID:12466854; 2 more
- Tmem59l: (TS24, RNA in situ) PMID:15226823
- Tmem61: (TS28, RT-PCR) PMID:29716997
- Tmem70 (transmembrane protein 70): (TS23, RNA in situ) PMID:21267068
- Tmem94: (TS24, RNA in situ) PMID:15226823
- Tmem97: (TS23, RNA in situ) PMID:21267068; (TS28, knock-in reporter) PMID:24194600
- Tmlhe: (TS20, RNA in situ) PMID:17408883
- Tmod1: (TS20, knock-in reporter) PMID:25721257; (TS23, RNA in situ) PMID:7851652; 3 more
- Tmod2: (TS22, RT-PCR) PMID:24159174
- Tmod3 (tropomodulin 3): (TS22, western) PMID:24159174; (TS22, RT-PCR) PMID:24159174; 2 more
- Tmod4: (TS22, RT-PCR) PMID:24159174
- Tmpo: (TS24, RNA in situ) PMID:15226823; (TS28, RT-PCR); 1 more
- Tmprss15: (TS22, RNA in situ) PMID:12466854
- Tmprss2: (TS28, RT-PCR) PMID:16428450; (TS28, RT-PCR) PMID:12466854; 1 more
